Impetigo
Homo sapiens, Harmonizome dataset DISEASES Text-mining Gene-Disease Association Evidence Scores 2025

A pyoderma consisting of three forms of skin lesions having either a thick, adherent, recurrent, dirty yellow crust with an erythematous margin (common or superficial impetigo) or lessions which are superficial, thin-walled, and bullous as found in bullous impetigo. The lesions in bullous (staphylococcal) impetigo, which are always caused by S aureus, are superficial, thin-walled, and bullous. (Human Disease Ontology, DOID_8504)

Set type: disease
Association: gene-disease associations from automated text-mining of biomedical literature
Measurement: association by text-mining

Genes (183):
MYOM2, DSG1, EDNRB, IL36RN, DSG3, EDNRA, CAMP, CARD14, ERVFRD-1, ERV3-1, IL36R, ERVW-1, PPP3CA, DST, COL17A1, FN1, FLG, FLG2, DSG4, CRP, TNF, SETBP1, AP1S3, PLG, CD4,
IL17A, IL1B, DSC3, SPEG, IL6, CDH17, NUCB1, IFNG, PLK4, CXCL8, ALB, KCNMA1, C3, IL1A, DEFB103A, DSG2, GUK1, RNASE7, DSC1, NR4A1, DSP, DEFB4A, IL22, IL4, IL31,
SERPINH1, CD8A, IARS2, TLR2, IL10, LTF, ELN, IL13, AIF1L, SELENOO, RAB3IL1, IL2, CDSN, C4B, DEFB1, HTN3, IARS1, CSF3, TPI1, IL5, MSRA, HPR, BTK, C4A, SPINK5,
SELENOK, MPO, POM121, PPL, LARS1, PRTN3, DCD, AZU1, TSLP, CALCOCO2, DOCK8, PKP3, FUT2, GLS2, CTSG, SEC11C, HOXD13, CSF2, MYD88, ELANE, EVPL, IL17RA, SEC11A, HTN1, CLPX,
IL36G, TARS3, GPT, IL17F, LARS2, CFP, KRT10, IRAK4, EPHA4, EPHX2, TLR9, NOD2, PEPD, DEFB4B, KLK5, PKP1, PLEC, STAT3, TARS2, IL33, PPP3CB, S100A7, NBR1, TLR4, VTN,
CDH1, CXCL1, TARS1, EXOC1, HTRA1, MAS1, G6PD, SERPINB1, CD19, FCGR3B, CCDC6, PKP2, CTRB2, SELENON, FCGR3A, B4GALNT2, GAP43, CTRB1, IL1R1, DCLRE1C, ITGB2, CXCL2, KNG1, C5AR1, BRD3,
DUSP5, SERPINF2, MSRB2, FPR2, CD207, KCNF1, AGR3, F2, FBXO3, H6PD, KRT1, IL18, CASP1, TCF15, ACE, TYR, CYBA, LYPD4, IL12RB1, TAC1, COL7A1, VWF, C1R, NCF1, DFFA,
SERPINF1, CXCR1, CCL20, BPI, C1S, MBL2, KANSL3, TMIE
